Organism: Homo sapiens
Source: GTRD 20.06 (part 1 of 2)
Method: at least one ChIP-seq meta-cluster of the factor in the promoter, -1000 to +100 bp from the transcription start site

Bound genes (5436):
SNAP23, RBP1, GET4, CFAP298, AC090844.2, CRIPTO, TMEM177, EHBP1-AS1, MSMP, MVB12A, ARHGEF12, ENSG00000185960, ZHX2, ENSG00000270435, PDGFRL, CLSTN2-AS1, ANXA2R, ENSG00000249216, ELF3, SYNJ1, AC024267.6, B3GNT4, MRPL44, ENSG00000231004, AL391262.1,
MAGI2, ENSG00000106540, DGAT1, DACH1, SULF1, GCLC, DLST, PEDS1, PLXNB2, HOXC6, ENSG00000249673, MRPL41, ZBTB4, FRMD5, TLN2, FBXL8, MIR9-1HG, ENSG00000253535, ARF5, AC073323.1, AL139120.1, ENSG00000258507, ERP27, KLF6, RPL5P7,
NALF1, ENSG00000256044, RBBP8, ENSG00000137843, GRHL3, GASK1B-AS1, MIR5700, SNHG8, TMEM167B, MCAM, PSMG1, SERTAD2, TATDN2, CD55, SCARNA17, SMC4, SLX4IP, CYP4F11, STX18-AS1, ACTR10, BLVRA, ENSG00000254854, LOC93429, SNX31, KCNS1,
PPP2R5B, POFUT3, TMCO6, AC108134.3, JUP, DKK1, ENSG00000271380, MMRN2, SLC4A11, AC026785.3, ATG16L2, SERINC4, AC018680.1, AGAP3, AC019131.1, TSPAN7, ENSG00000257954, ENSG00000272057, RAET1G, NKX6-1, SPATA1, CD276, AL049597.2, IKBKG, SAC3D1,
TSPOAP1, PELO, AP000350.5, ARHGAP4, MIR4449, MFN1, CCDC88A, RSPO4, ARX, SMIM30, PIP4P2, MDH2, SNAP25-AS1, TDRKH, ENSG00000244879, GFI1, AL121790.2, ANKRD13A, LINC01124, ARMCX5, ADM, SERPINE1, AHNAK, AK3, RN7SL736P,
UBAP2, ERO1B, LMX1B-DT, PDE1C, SYNE1, HS1BP3, MIR5691, DLG1, NVL, CNGA1, ING2, ENSG00000233780, ENSG00000272384, ZNF703, LOC105369885, KLHL17, HOXD11, RAB29, GRHL1, PDCD2, NUDT18, LOC105372710, LZIC, ZNF280D, AKR1B15,
MAGOH, SLC19A1, SLC4A8, LOC100130801, TRMT61B, RPIA, LINC02747, TOB1, RALA, MGP, PLEKHA1, TRBV8-1, AFF3, MAML3, CDX1, SLC25A36, ENSG00000280311, SAP30L, STXBP5, EDN1, EPHA5-AS1, STMN2, AGPS-DT, CXCL12, ZNF799,
Metazoa_SRP, ZBTB21, BRD10, AC018529.1, NSMCE4A, RAD50, DNAJC6, HOXC-AS1, DAB2IP, NEK9, TFAP2A, ENSG00000257800, SNCAIP-AS3, METTL15, AC009522.1, SYT1, VSTM2A, SALL3, ZNF491, MIR7-3HG, NMNAT3, SRSF10, NDE1, SAT1-DT, RPS17P6,
KLHDC7A, ARGLU1, AL117341.1, RCE1, TCF3, MIR6775, MICU3, SIRPA, SKA3, RBM47, HSPA1L, KCNC1, LOC124905119, ABCD4, FAM110C, TMEM253, PKP4, WHRN, NEMF, TTC39A, PAX7, SLC12A5, ENSG00000231920, CLCN4, CDKN3,
NDUFS3, COXFA4, ABCC5, PRSS48, TACC1, SYK, RPSAP31, SLC17A6, MIR3667, STX3, RN7SL473P, TRAF3IP2-AS1, MRPL13, FAM178B, TNRC6A, EPHB1, ENSG00000260342, CHPF, LOC100129554, AC040914.1, ITPRIP, FILIP1, ABL2, THBS2, THBS3,
ANKRD19P, ANKRD33BP1, WLS, ZNF302, PLAU, NIN, NEAT1, TSC1, LINC01410, SFRP4, OTUD6B, PDGFB, COMMD2, FOXP2, AL121987.1, SERPINH1, PPM1H, AC108482.1, CHAMP1, RNF169, HOXA10-HOXA9, TMSB10, MAGEF1, AC005592.1, SUSD4,
SCARA3, AC135048.2, SERPINB1, FRS2, ASNS, HOXD9, COPB2-DT, C5orf63, AL133304.1, MRPS18C, WDR36, PPFIBP1, OPRK1, SMAD1, ENSG00000282278, ENSG00000272525, WDHD1, FGF14, ZKSCAN1, AC093732.2, GABPB1, HOXD1, MARF1, PIM3, ZNF547,
NPC1, RGS10, NCCRP1, ICE2, ENSG00000251405, VSTM2B-DT, HM13, KIAA1586, TPM4, CCDC91, LATS1, POLH, SPAST, GAR1, CPXM2, KPNB1, RAD17, THEM4, ENSG00000259441, MIR375, ERBB2, ATP6V0A4, UVSSA, YAF2, URB1,
AC027449.1, RN7SL346P, AL451085.1, CACNA2D3, NRSN2-AS1, RAD18, PTPRG, MESP1, PALM, AC009951.5, SDE2, EGF, PEBP4, GDAP1L1, TMPRSS11E, TOR3A, FBXO38, ACTB, PRRX1, DANCR, ECT2L, GPN3, CLEC16A, CEBPA, AP4E1,
MED31, SFI1, ENSG00000243024, ENSG00000228043, CTTNBP2, SNX24, MAP9, ENSG00000277524, IGFBP3, UNC119, TIPARP, GDPD5, GPR37L1, UNC13D, FZD6, LINC00957, CASZ1, FAM43A, BRWD1, C17orf75, CCDC106, HPF1, STX16-NPEPL1, CRBN, ZC3H12A,
EMP2, CYTH1, GEMIN5, OTP, RNPC3-DT, SPECC1, ARNT, GRM3, AL137856.1, ATP10D, DNAJB14, LOC101929270, TFAP4, CSGALNACT2-DT, RBMX2P1, LLGL2, SFT2D1, KIAA0232, CISH, BMP2K, GPAA1, SPX, CSMD2, MIR885, DDX46,
SLC4A2, ACCS, ARPC2, TRAPPC12, ENSG00000224614, IDH1, CLHC1, AC016737.2, NPY, KIAA0319, GAR1-DT, CMAS, ENSG00000203706, WT1, NIPAL4, AC007375.3, TMEM79, ERLNC1, ENSG00000228323, SAE1, KCNH1, DEF8, CLIP2, GBX1, CEP57L1,
ENSG00000226900, MIR1915HG, SMARCAD1, PFKL, MAF, IL6, ENSG00000274874, LPCAT4, MEX3C, FAM133GP, MROH1, STYK1, ALG11, DNASE2, PLA2R1, LRRN4, AL031432.3, HROB, NCOR1, LINC01082, ITGB8, MBD3L1, MEGF11, HOXB3, ENSG00000259066,
NOL3, MYCBP2, TAF4B, CENPA, EVA1C, HIKESHI, ARHGAP26, FAXC, RFXANK, TNS3, SH2B3, S100A4, PPP1R12A, MRPS31, SLCO4A1, CHTF18, SNAP91, CCDC13, FOXA1, SAMD13, ENSG00000214999, TRDMT1, RNU2-19P, ENSG00000256176, SEL1L3,
KLF13, AC106791.2, ENSG00000228917, SRP14-DT, ENSG00000235166, UBIAD1, TRAPPC9, IGF1R, MIR4530, ENSG00000240790, ENSG00000233008, SETDB1, LYPLAL1, CDT1, MAP2K5, MAPK13, SYTL2, SCGN, GNAI2, ENSG00000272502, FLOT1, SGPL1, EPHA3, AC117394.2, CAPN14,
AL008718.2, GJC1, ENSG00000267001, ABCA17P, DMRT3, SLC22A11, RNF182, SMPD1, FMO5, AC004231.3, ENSG00000176222, KLC1, ANGEL1, ENSG00000226652, NFKBIL1, KDM3A, TOMM70, MIR635, RPS7, GTF2A1-AS1, LOC105369147, CFAP73, KCNQ2, RAB4A, ZNF8-DT,
AP001412.1, PDSS2, TFE3, ENSG00000230710, NT5DC3, IFT56, PFKFB3-AS1, MOGAT1, TK2, ENSG00000283299, ENSG00000124593, ENSG00000279259, SPAG1, C16orf95-DT, FFAR2, FGFR3, ZNF8-ERVK3-1, MIR6090, SACK1D, PLCH1, WEE2-AS1, DLX2-DT, DNAJA2-DT, AL136361.1, ARMC2,
NF1, ENSG00000260443, NABP2, ZNF644, NHERF2, TMEM186, LINC02846, RPS6KA5, AL162412.1, CLIP4, TAL2, SH2D4A, ENSG00000246263, PREPL, SELENOH, DUT, UBFD1, TBC1D3P1-DHX40P1, KCNA4, PDXDC1, LMO3, AC010894.3, ZNF134, TESK1, C1RL,
LEPROT, SYCP2L, BOLA3, SFXN1, TEN1, NCAN, MAN2C1, TRADD, ENSG00000263917, PUDP, ZNF558, GORAB, ZNF518A, ENSG00000253330, COBLL1, AC105105.3, NIPSNAP1, GORAB-AS1, TDRD7, PAFAH1B3, TMEM210, DUSP16, USP30, WRAP73, ZIC2,
MTA1, TM7SF2, PTF1A, EEA1, LOC105371899, AGAP1, FLNA, SEMA5B, IQCC, CPM, CNOT6L, ENSG00000276089, AC079305.1, LINC02024, IKBKB, SLC24A4, ENSG00000226435, MBTD1, ARHGAP40, MYRFL, LINC02243, MARCHF6-DT, TSC22D1, TEFM, ACTR3B,
CCER1, ST3GAL2, CDYL2, PSMA8, B2M, NDUFA12, ADAT2, B4GAT1, IFTAP, EBF4, PTPRR, BUB3, PCOLCE-AS1, VPS4A, WASHC3, PSMG3, PIERCE2, TFAP2C, ENTPD8, MGLL, LINC01607, LOXL1, MRPL38, FBXO17, PEDS1-UBE2V1,
DRAP1, RASA1, IREB2, VPS37B, MAML1, PTGES2-DT, CDK5RAP1, ZNF337-AS1, SELENOOLP, MAPK10, MARK2, BAG6, RNVU1-1, AFDN, CYP3A43, EIF1, TJP1, ENSG00000225173, CAMK1D, NQO1-DT, PXT1, GCLM, PRICKLE1, CTNNBIP1, ENSG00000239911,
LRRN1, GLIS3, ENSG00000231441, ENSG00000274430, CAPRIN1, ROBO1, ATF7IP2, AC008764.5, MRPL4, ENSG00000272853, TACR1, ASXL2, YWHAZ, EIF2D, SNHG12, AC011891.2, RIF1, H2AC6, ATG4B, ENSG00000269019, INPPL1, MGARP, TSPAN4, ASCC2, ABCB9,
LOC124904411, VPS13B-DT, ARRDC3, TCF19, ENSG00000280122, ENSG00000158169, DNAAF1, SAV1, HAPLN1, BCRP2, MRPL16, STX11, SDHA, GFI1B, RNF145, DDX23, LAMC1, RPL18AP14, ZNF638, CSF1, UNC79, SLC35E4, RPP25L, NMNAT1, RHBG,
CYP51A1-AS1, RUSC2, NHSL2, UBE2L6, OSBPL8, ALOX12B, NUMA1, CABCOCO1, SPOCK2, SPATA17, FEZF1-AS1, BEX1, LINC02408, SCLT1, POMT2, ITFG2, MTUS2, ENSG00000271064, TTLL11, POU2F2, LHFPL6, FAM227B, ENSG00000254027, SENP7, LOC101929566,
GPRC5A, WWP1, DHRS3, GLT8D2, LIMCH1, LINC02950, ZNF561, ENSG00000251604, ATG5, RN7SL211P, UQCRH, MYO5A, GMDS, ZNF165, SV2B, PARP8, ROR1, LRRC49, BAZ2A, LOC388282, TACR1-AS1, SNX4, NAA60, RNU6-1220P, PIPOX,
GNG3, MCM3, ACTG1P15, ULBP1, ATP2B1-AS1, HAGLR, ATG9B, KCNN2, BCDIN3D-AS1, AL589843.1, LCK, HOXB9, DNAJC5, GPR162, ACTN1, SMG7, MIDN, PRPF40B, ENSG00000279609, ZHX1-C8orf76, RNF121, FIG4, FERMT2, SHISA2, ENSG00000259404,
BOC, FBXO27, RNA5SP174, DNAJA2, ATF3, HMOX1, ZNG1A, SEC62, ZSCAN21, PROM1, AL691403.2, FBXO34-AS1, ENSG00000272273, GRM4, MIR4733HG, SATB2, SLC20A1, AC004771.3, WIF1, TAF9, YY1AP1, MEF2D, CUEDC1, BCR, CEACAM6,
JPX, DNASE1, RNU6-197P, NR5A2, SGSM1, DPP9, ATP12A, C2orf72, LY6E, ACYP2, CHRD, DNLZ, ADAMTSL5, COQ6, STAT6, MANEAL, NLGN4X, AF213884.3, VLDLR, THADA, ZNF804B, IFT74, RIC8A, ZKSCAN8, ENSG00000204670,
ACTN1-DT, REL-DT, AVEN, SP5, ENSG00000244541, NXPH3, GTF2A1, CCDC107, PSMD11, ST8SIA1, WASF2, SNTG2-AS1, TRBJ2-2, TOP3B, AC009495.3, MTIF2, PHLDB1, MIOS, LAD1, LAMB1, ENSG00000267598, TMED10, KCNIP2, KCNAB1, ARIH1,
MICAL3, RANBP6, NACA, KCTD8, WWP2, TBC1D13, TPM1, FAM234B, FUZ, TSEN15, MEF2C-AS2, FPGS, FAT1, TRAM2, BHLHE40, LINC02980, CCDC88C-DT, AC011455.1, TEX10, KLK7, TRPS1, ENSG00000250343, PFKFB3, RFX5-AS1, EIF4A3,
FH, SRP72P2, TIPIN, MIR7976, RNF180, TSPAN9, ACAN, SNRPN, ENSG00000263212, LINC01322, NFIA, MCF2L2, AC092171.4, LOC100506235, ENSG00000237637, LOC102724877, GGT1, NEDD1, INHA, WDR47, LINC01775, MTERF2, TBCD, HERC5, FAM167A,
RABGGTB, HEBP1, AC008525.2, ELAPOR1, GDF1, RNF168, AKAP1-DT, ENSG00000256904, TNFRSF10B, ENSG00000225165, ZNF365, ARMC3, LINC02028, MICOS10-DT, CCDC9B, TRIM37, FOXQ1, CAPN7, HIGD1AP13, CAMTA2, RGL2, TET1, DOK1, AC008440.3, NRP1,
GATC, ENSG00000234678, PRMT8, NYAP1, RNU6-1158P, NDUFB10, DMXL2, SPPL2A, LOC101928053, LNCOC1, AL138995.1, KCTD20, FOXN3-AS1, ALX1, ZFP1, MARCHF9, DARS1, AC022364.1, PRICKLE2-DT, ERN2, COLQ, ETV5, SLC32A1, PDZK1, MIR210,
NFKB2, B3GNT7, ATR, ENSG00000257953, NQO1, ZBTB37, AC004053.1, SYT11, MCCC1, AC090912.1, VSIR, GARRE1, LINC01132, STK10, RAP2B, LINC02418, FAM135B, CBX3, KCTD19, MME, GPR108, JUN, PLEKHM3, SNHG18, ADO,
PCYOX1, AC009061.1, ZNF423, MIX23, ENSG00000261067, ZIC3, CHTF8, CHST4, BORCS8, GSTCD, NSMCE2, RPL19P4, KPNA6, GALNT18, EPOR, ID1, LINC01497, TMEM200C, LARGE2, LURAP1L-AS1, ETFDH, SNORD118, CROCCP2, ENSG00000265179, PKIA,
TGFB1, INTS12, RN7SL688P, MLLT3, GGN, RASL11A, CLDN9, TRIM52, NEK8, SLC22A15, MYO1B-AS1, PARP4, TSKU-AS1, DHRS4-AS1, CMBL, DAAM1, AFAP1, ENSG00000253618, ENSG00000272734, AC009654.1, RELN, MIR4281, IGSF9, SYNJ2BP-COX16, LINC02889,
HMCN1, CR2, TTC9B, BEGAIN, NUP107, DCHS1, SYT2, DLEU2, NGF, IFNWP19, LOC124900425, KATNAL2, ADGRA2, CA8, GDPD2, NSMCE1, NTNG1, CHRM5, MIR6811, PTK6, SLEAR, UQCC6, STARD8, POLR2H, ATG12,
SEMA6A, RALGPS1, BCL7C, PFKM, LIX1L, HLCS, HLA-F, PDS5A, C1orf216, TGFB3, SCLY, UCK1, SLC39A11, STAG2, CYP26B1, LINC01990, PDCD10, SUPT20H, UBA2, ANKRD13B, ENSG00000259242, PARL, IQSEC1, LOC101927993, H4C8,
FASTKD1, NKD1, SULT1C2, ENSG00000233225, OPA1, SESN1, ENSG00000251322, PURA, GCNT1, TLE3, SLC2A11, RPL37, EGILA, LINC02620, ENSG00000258244, SLC14A1, IGFL4, HRH1, FAM171B, CAMLG, ALDH1A3-AS1, WFDC3, ANP32B, TTC17, NME9,
CCDC169-SOHLH2, ENSG00000204529, CRTAP, ENSG00000254892, CLP1, DHRS4, TAC1, GPSM2, GTF2H5, ENSG00000245904, ENSG00000237436, OPCML, VPS26A, RALY, NEURL1, TARS3, ZNF106, WASL-DT, SLC7A7, ERBB3, INSYN1, SOS1, DNPEP, NCR3LG1, NANOG,
ANKRD2, AC018690.1, RNF40, MEPCE, SUSD5, HIF1A-AS3, UFL1, SUFU, PRSS12, KHDRBS3, G2E3, FAM111A-DT, UPK3B, CCDC169, WSCD2, KRT8P22, LINC01484, SHISA5, DNAJB2, HOXC9, VOPP1, DAPK1, OCIAD1, DIAPH1, IFI27L2,
SP7, AP3S2, TFRC, MARCHF10, DLG2, ENSG00000236200, RNF214, CCN2, ZFYVE9, C16orf89, MYOM1, LINC02652, AC016405.2, LINC01750, BANP, VPS28, PLD1, L3MBTL4, AL449423.1, RNF215, AC007849.1, SPHKAP, MYADM, SEL1L2, PCBP3,
ENSG00000268133, ASIC3, ENSG00000280365, HSPA4L, E2F8, FOXP4-AS1, HECW2-AS1, PLPP3, ARHGEF17, WDR35, CFAP45, LCEP1, ZMYM2, HDGFL3, SLITRK2, HOXA7, PSMA7, PTPRT-DT, RCOR2, PRDM11, ZNF652, TNIK, LRBA, ARK2N, RRAD,
ENSG00000197912, EYA3, BRINP3-DT, BCKDK, HRAS, MIR5093, AC008957.3, PDE3A, LMTK2, SYPL2, ENSG00000227486, ZIC4, CORO7, C9orf152, AC078802.1, CBX4, ENSG00000240875, AC012409.4, PCDH19, ADGRG1, PPP2R5A, RAB6C-AS1, AC025271.3, HOXA9, ENSG00000278982,
ENPP3, AL122125.1, NPTN, DNASE1L2, OTX2, DANT2, ENSG00000261485, WIZ, AMBRA1, EXOC2, ENSG00000237298, AC138466.1, YAP1, ENSG00000273046, PDX1, RERG, NFE2L2, DNMT1, PAQR8, LOC101929538, MIR1302-3, FAM20C, CEND1, THRB, TNRC18,
AC011474.2, AC068790.6, FBLIM1, ENSG00000280129, SULT2B1, GCM2, RN7SL3, AC243547.2, AC134043.2, PROX1-AS1, RAVER2, ADCYAP1, ENSG00000280233, AC100835.1, MRPL36, AC011005.4, USP3, ZC3H14, SRPK1, PKP4-AS1, ENSG00000279212, ENSG00000256248, ZNF740, ANKS1B, C8orf82,
GRP, ENSG00000236888, KBTBD8, CRISP3, CEP15, AC092807.3, ZNF608, SPSB1, ENSG00000255427, DNAJC25, TBKBP1, ALDH3A1, OCEL1, MYZAP, YBX1P7, LINC00886, AK9, SNAPIN, EPHX2, FNIP2, SLC12A7, KIF5C, ENSG00000243479, ITGB3BP, NCAPD3,
TMEM54, ENSG00000281676, ENSG00000275386, PIERCE1, SNX1, RASSF3-AS1, ENSG00000226273, FSTL1, PLOD3, PRPF40A, LTBP3, ZNF787, ENSG00000247699, MED17, AC051649.1, ENSG00000262001, PAX6, CAB39L, CDC20B, AC242426.2, ENSG00000197692, SLC9A1, PBX1-AS1, RORA-AS1, ZCCHC8,
MMP14, ZNF593, FABP5, SCN7A, C1orf116, CLSPN, ENSG00000273750, OSBPL10, PLCB4, SCAF8, SCAMP4, DDIT4, GAS6-DT, AC005746.2, AKAP13, KDSR, SACK1B, DHX30, ETNK2, FLJ38576, ZBTB45, CERT1, LINC01275, DPP10, SPIDR,
GSDME, SMG6, ENSG00000206549, LINGO1, WAPL, Z99572.1, PRDM16-DT, PRPSAP1, CLK4, TMBIM1, EDC4, LINC02343, PDZD9, PPM1L, FKBP10, ENSG00000260239, AC098934.4, IFI16, ZNF577, XPO5, PRKAB2, SLC2A13, RPS6KA1, UNC80, NFATC1,
ENSG00000278144, LINC03052, INPP4B, ENSG00000234177, SMO, ENSG00000280440, ENSG00000223398, TBC1D22B, MET, LOC105379109, AKAP1, GATAD1, HNF4G, C19orf73, MAPT-IT1, SLC30A2, VILL, ENSG00000249519, SCAF1, PIP5K1B, ACAA2, ITPR3, PTAR1, ENSG00000259132, ZNRF2,
IL5, SHISA9, FNDC3A, KSR1, GALR2, NINL, ENSG00000231188, ATXN7L1, ZBTB38, ZCCHC24, AL360268.2, AGAP2, ADAM8, CRIP2, WARS2-AS1, ARID5B, C8orf34, ENSG00000260498, SND1, MELTF, RAB4A-AS1, CXCL5, FFAR4, MRPL34, HR,
ALKBH3, AL357673.2, CTSC, ENSG00000276784, KCNK1, SIAH1, SAT1, CD274, RAB11A, AC124944.1, SF3B6, PLAGL2, ENSG00000223797, LINC01844, FSIP2, ENSG00000274915, MNAT1, ELOVL5, ZNF398, NELFA, YIPF2, CIMAP1B, RPA3, ENSG00000226944, ZEB1,
OVOL1, AAAS, NGDN, SEMA3B, ENSG00000259347, CMTR2, UBL7-DT, TMCC2, KLHL20, BICD1, HCG15, DLD, ARNT2, SLC4A9, AC012676.3, RFX1, GRIN2B, ENSG00000269549, DOCK8, MED13L, ENSG00000259562, HERC1, ENSG00000254670, ADGRF4, IKZF3,
ENSG00000218976, SEC23A, ERLN, ENSG00000260908, SPECC1-DT, NCOA2, DECR2, RDX, NDUFC1, ITSN1, CLUH, B3GNT5, SCAMP5, MIR301B, SEL1L, BHLHE40-AS1, NFE2, ENSG00000228481, STK33, HYCC2, SSH3, AP001269.4, ACTG1P25, HOXA-AS3, C7orf25,
ZNF76, ZBTB35, EARS2, NDRG2, ACLY, RBBP8NL, RIPOR1, ZNF287, WDR76, ENSG00000267986, TRIM45, CARD19, SFXN5, TCF25, LRP10, EXOG, POLR1F, CASP6, VAMP5, SMAD3-AS1, SPATA41, ENSG00000231304, LONRF1, ZDHHC21, CIZ1,
SMAD5, SRP19, METTL6, TGFB2, MRPL48, BOLA2P3, ASIC2, ALG13, MPIG6B, IRX5, ADAR, PDZD2, LINC02453, EEF1A1P23, MARVELD2, GUSB, PRKCD, NEDD4L, SYNJ2BP, EXD3, MYCBPAP, MIR5694, AC010980.1, BICRAL, ENSG00000248903,
HPAT5, CTNNBL1, JADE1, CDIPT, CACNA1G, TMBIM4, GFPT2, ENSG00000255045, TRIML2, KBTBD7, TNS2, PXK, TCF12, CLTA, GJB3, LOC124901990, C1orf122, TBC1D19, NAALADL2, BARHL1, LOC105369167, PLXDC2, CCDC88C, PLXNA4, CYP4F8,
ZSCAN23, PACRG, RRAS2, WNT10A, ANKRD6, DYRK3-AS1, PPM1K-DT, GEMIN7, HSD11B1-AS1, WASL, HS3ST1, SARM1, ENSG00000243300, KDM4B, AC133550.3, MARCHF4, CALB1, CCND2, TNFAIP8, PLEKHF2, MTF2, FAM53B, GRID1, PRRT3-AS1, LOC100506405,
SPNS1, MUC12-AS1, TMEM198, MAPKAP1, WDR24, COX16, COL18A1, ENSG00000260992, PDGFA-DT, FASTKD5, PKP2, LSM2, LOC124902769, LOC93463, LINC01016, PIGL, AL161785.3, RPH3AL, NET1, KIFC2, HLA-DRB6, LINC02931, DPF1, LRRC8A, ENSG00000257433,
KANSL3, KCNJ13, LRRC8D, ATOH7, HEXA, TMED3, PSMD12, ACER1, MIR7-3, ANAPC2, GNL3, LPCAT3, AIG1, RANBP17, DYRK2, AGR2, CYP4Z2P, ASAP2, FCHSD2, PLS3, PDHB, MIR1915, SCAND1, ZNF764, PDXDC2P-NPIPB14P,
WDR38, RFC3, PBX1, NTAN1, F7, AC021549.1, AL592430.2, IL17D, RRM2B, ENSG00000279917, MYEF2, SAMD4A, PTPN21, PHF21A, PAM, NOTCH2, SKI, STN1, NDUFC2, ATP8B2, CHD3, FTO, NTM-AS3, LRAT, CSRNP1,
ENSG00000279593, MPLKIP, VWA8, RAB3C, FTCD, ACSM1, SLC38A11, OVOS2P, C1orf210, FRMD6, UBE2L5, CPE, C8orf88, AC009961.1, MCF2L, FZD10, AFG3L1P, STXBP5-AS1, VGF, SYTL5, CDK4, EIF3F, HUS1, LTBP1, UNK,
CCDC126, RNF223, CPEB2-DT, SPINK4, P2RX7, DBX1, TRPC4AP, STRADA, TBXT, HOXD3, TMEM217, PKNOX2-DT, ACY3, ENSG00000272967, FAM8A1, ENSG00000226747, EYA1, SMC3, PYROXD2, TMCC3, C1orf21, PRKCZ, PCNX2, DDX59, IDH3A,
SLC25A46, PSMC2, ZCCHC4, AC104985.1, PAX9, NRK, PRSS22, EPB41L4B, COL4A1, SPRY2, INPP5A, CPEB2, USP4, KCNG1, RYR3, DNAJC28, TMEM184A, RNU7-88P, PELI2, CCDC15, SLC29A1, ENSG00000227803, TBC1D1, EEF1A1, SUZ12,
AC023669.1, TSPAN2, USPL1, ENSG00000204055, SPECC1L, AC068205.1, TAF1B, TRIM2, UBXN11, MAP7D1, ZFYVE26, SPRED2, AC025465.3, MIB2, PHLDA3, NOLC1, REL, RSAD1, BEST2, TNNT1, ZNF264, NPHS2, TMEM41A, ZNRF1, MCCC2,
NYNRIN, RPL18AP4, RPS14, SLCO5A1, FGF11, CD164, CYP27C1, SHANK1, ZYG11A, ENSG00000260093, SLC7A1, ENSG00000230530, XRCC2, MED23, DLGAP4, NRP2, DNAJA3, MIR4513, SAMD11, FAM228B, TRIM44, TRIM36, ZHX1, MTMR9, LINC02464,
KCNK12, AC125494.1, AF106564.1, PA2G4, KLF17P2, MYLK, HELQ, DERA, DMRT1, SLC30A1, TTC28-AS1, RTL9, ARID1B, ANKRD40, CZIB-DT, LOC124904535, USP2, ENSG00000254367, ENSG00000253959, NRG2, ACVR1C, WDR11, HS6ST3, NR2F1, AL359317.1,
ELOF1, ENY2, MYL12-AS1, NRXN2, LUC7L, TMEM179B, RPS10, MAP4K3-DT, PRC1, HIGD2B, MPRIP, FAM3B, CFAP91, PYGO1, MYO18A, TMEM91, CEP95, SHH, CLDN6, DIAPH2, PCSK5, TMEM39A, TMSB15B, RASGEF1C, CCNDBP1,
RPS7P3, ECI1, PCSK2, NEDD9, PIANP, PARP14, C17orf67, KCNMA1, ENSG00000260338, MIR3622B, RAB3IP, GAREM2, RNU7-35P, TRPM4, C6orf89, RAPGEFL1, AL645924.1, TMEM272, C4orf46, ITGA3, ENSG00000232298, ISOC1, RPS6KB2, PRDM6-AS1, ENSG00000224897,
D21S2088E, DNAJA4, CCNB1, C5orf24, TACC2, SETD5, CAMKMT, CFAP251, PAN3, CUZD1, SNX10, RABL3, PDE4D-AS1, LEF1, PDXDC2P, SYTL3, ENSG00000230022, HIRA, MIR374A, IMPDH1, XRN1, HECW2, CCDC57, CYP26A1, CCDC124,
ZBTB34, GNAI1, CORO2B, TOMM22, RABGAP1L, EGR2, COL6A4P1, ENSG00000230690, POLI, TRIM67, GNB4, MIR4767, EIF5A2, S100A10, MFGE8, UPK1B, AC013553.4, MRPS2, ITGB8-AS1, CAPN1, BST2, ENSG00000220804, SESN2, ETS1, SLC35F1,
ENSG00000248275, EPN3, TMPRSS3, DNTTIP1, ME2, DENND2B, ENSG00000279362, HTR2C, ZNF821, CATSPERE, ATP13A4, LINC02961, MPDZ, KDM5A, ST3GAL4, AC128709.1, ADGRL1-AS1, EIF5B, RAMP1, KIF21A, ENSG00000256632, RAP1GAP2-AS1, LOH12CR2, DPP10-AS1, CRYBG3,
HMGB2, RNU6-411P, PEX3, SEPTIN12, GABRG2, GAD2, OTUD7B, FAM169A, PRKCG, BMI1, BORCS5, TRIOBP, LYSET, NDUFS4, TBX18, STK32B, KLF10, TNFRSF12A, WRN, GALNT10, ZNF436-AS1, FAM47E, IL18R1, HIPK1, CIART,
TEAD4, ENSG00000227702, XYLB, ADAMTSL2, EHBP1, MIR196A2, NOC4L, FAM3C, ZNF521, SHISAL2A, AP002478.2, CSGALNACT1, MRPL21, GPR4, HACD4, TST, ERVW-1, AC009812.1, FBXO22, LAMA4, ENSG00000254554, PARAIL, TRAF1, ENSG00000267322, MRPL40,
SEMA4D, PROSER1, TRGJP, RBL1, GLYATL1, SLC35F2, ENSG00000280331, TIAL1, ENSG00000216364, KCNB1, CYP7B1, SEMA3D, CCDC171, RAPGEF3, PCSK6, DLG3, LOC102723305, DCXR-DT, RNU6-180P, ENSG00000280003, DEK, EIF4E2, POPDC1-AS1, NGFR, GRIA2,
IL6ST, FAM78B, LONP2, ZNHIT1, SHLD2, PNKD, AC005696.1, LINC00112, AP1S2, SLC6A6, ADAMTS16-DT, E2F3, MTRES1, SSBP1, SLC35F3, RNF152, SYNJ2, HLTF, HNRNPUL1, SLC44A1, EPS8L1, RAB31, LINC00479, KCTD1, CHCT1,
LYPLAL1-DT, ENSG00000231793, SUPT4H1, CST6, CISD3, RRP1, RGS9, AC007563.2, ENSG00000260233, ENSG00000231566, NBPF3, AMN1, PIM1, UBN1, ENSG00000235944, ARL6IP1, COQ2, VPS35L, PCDH17, EFCAB14, DYRK3, AC023790.2, CD46, IMPACT, AKAP11,
AC009509.2, S1PR2, MAP3K4, NUDCD1, TUBA1C, YPEL5, MIR10B, RHOF, YKT6, STK35, VAPA, FBXO39, SET, COL2A1, FCHO2, ENSG00000219993, TRMT44, CAPZA2, ZNF202, TPD52L2, TMEM165, C12orf56, ICA1L, PABIR1, MIR4531,
RPS19BP1, KIF1B, FKBP14, ENSG00000260572, NIBAN2, EIF2B1, PURG, ENSG00000277583, AC091212.1, MAGOH-DT, SMG7-AS1, LOC107986277, UST, ENSG00000279884, GLYR1, CCNP, HCG27, ENSG00000235510, ENTPD1-AS1, DNAJB1, CIRSR, USP32, UNKL, MIR1252, ENSG00000277653,
RGS20, PIGW, AP001160.3, ENSG00000271180, LINC01145, MARK4, UNC5D, AC012307.1, ENSG00000275944, ZNF433, ATG4A, LAMB3, PAK4, ANTXR2, AKAP2, C1QTNF6, ENSG00000280132, WAPL-DT, AL160291.1, SLC15A3, SCAF4, CLTB, ENSG00000225642, ZSCAN2, MIDEAS,
ENSG00000260742, SHOX2, AC093627.7, AL021578.1, RNF135, RNU5F-2P, PLEKHG5, BTG2-DT, NFKBIA, AC007250.1, FBLL1, FAM174B, RTBDN, SELENOP, TTLL1, IZUMO4, CALD1, ALDH1L1, MIR563, TRIP10, AC012615.5, SEPHS1P6, FBN2, CRELD1, ABR,
RFX5, ITPKA, MRPL39, TMX2-CTNND1, MLLT6, MBD2, TUT7, AP3S1, RABL6, EFEMP1, HIBCH, CUL2, CFAP99, PEX12, RNVU1-19, PRR18, KMT2C, TTC7B-AS1, TSKU, CYP4F22, RCOR3, MT1F, FABP5P3, CASC23, MTR,
NTRK2, ZNF449, SCN1B, ENSG00000272647, ADCY6-DT, PPARD, SIRT3, ADAM22, MIR9-3HG, ENSG00000258072, SCAPER, ZMIZ1-AS1, EIF2S3, TMEM181, KCNV1, CNP, AC002368.1, ADGRL3, AC073218.1, LTBP4, ZP1, MIPEP, RAP1GDS1, ATP2A2, KATNBL1,
GPR107, SNAPC5, LINC01555, MIR4259, ADGRV1, MMAB, CLPTM1L, LIMA1, PPP6R3, CLDN12, GPCPD1, NFU1, PRELID2, POLA1, LINC02862, ARFGEF3, ENSG00000227817, CTU1, SLC39A2, C1orf162, MKRN1, ENSG00000252139, AC103702.1, RASSF3, TPGS2,
MGAT2, PAQR4, DHRS13, ARFGEF1-DT, ENSG00000249819, DNMT3A, CDC42EP4, NUDT17, LINC02815, BCAS2, BBS5, TXNDC9, WNK2, ZSWIM2, PCDH1, CEP85L, SACK1A, MORC3, BANK1, NOS1, ANKRD34C-AS1, OCIAD2, LRRC36, NIPAL1, IRAG1-AS1,
SCUBE1, RAB27A, ZSCAN31, STAMBP, ENSG00000279629, ENSG00000188707, SPTAN1, POT1, ZNF862, TTF2, DLG5, SF3A3, DCBLD2, OSGEPL1, AC068724.1, GAREM1, ZNF236-DT, PDSS1, DTD2, AC006058.1, ENSG00000259285, PHLPP2, RAPGEF5, H3-3B, INHBA,
ADAMTS18, PABPC1, NCOA3, LINC02223, ENSG00000243766, TMEM127, MYO19, BAMBI, AL031663.3, UBL7, NR1D2, TANC1, CRB2, TOMM20L, TRAPPC3, CFAP54, PMPCB, AL359258.2, CENPE, MKRN2, ZNF395, GRIK4, SMARCAD1-DT, RHOC, FAM86B3P,
DCUN1D2, RP9P, AGMAT, RBPJ, SEPTIN9, SMAD6, PXMP2, PPP1CA, HIPK1-AS1, MTHFD1L, GGCTP1, NR2F2, NIF3L1, PKMYT1, SYT8, PLLP, CDRT15P3, HEXA-AS1, VPS26B, ENSG00000248127, FYTTD1, SEPTIN4, SLC23A1, MCTP1, POLE,
ENSG00000234233, MYO1B, BRIP1, FAM216A, ZKSCAN2, PITPNM2, EFCAB7, MIR550B2, TMEM250, AC010913.1, HCFC2, KCNJ9, PRSS51, FARP1, AL160411.1, AC097358.2, SH3BP4, DRAM2, ENSG00000223749, CYP4F3, ENSG00000225511, SERTAD4, CTF1, COMT, ENSG00000233124,
HEY2-AS1, LINC00933, AL158151.3, CORO1A, SCD, OBSCN, CEACAM19, ETV6, SORT1, ITGA1, AC108448.1, VSIG2, SAMD15, INSM1, SYP, LRRC4, ENSG00000279599, ZNF627, NCOR2, SMAD7, ENSG00000279901, ST6GALNAC6, PTPRD-DT, GCOM1, ABCC5-AS1,
JMJD1C, NRSN2, INO80C, MIR219A2HG, P2RY2, DOK5, MBOAT2, ZKSCAN7, ZDHHC1, MIR3659HG, CDC42EP2, ZMIZ1, NAE1, ZNF3, ENSG00000249494, SNORA24, PEX13, AL121985.1, FGF9, CLNK, LINC02875, AC026462.4, ITGAV, SATB2-AS1, LINC00901,
DHH-AS1, DTNB, GAS1RR, SNTG2, AP1M2, SIGLEC15, AC009097.4, KYAT1, TSPAN31, GRIN2C, TMEM147, RBBP5, MIR1538, CPNE2, USP43, SLC2A1-DT, ARG2, NR3C1, ODF2, KLHL4, ZNF160, ENSG00000255330, SLIT2, RAD23B, PMP22,
METAP1, RPGR, DDHD2, MTCL3, RRAGD, H3C6, PRKAR1A, LINC00885, PTGER4, PRSS23, PSCA, SLC8A1, SNHG7, ENSG00000229473, HAPLN4, OTUD4, ENSG00000245958, CHAC2, ENSG00000064489, KCTD5, ZNF75D, LYRM7, CRYBG1, LINC02751, TMEM35B,
PRKN, AL359915.1, TMEM263, TAGLN3, MINK1, AC083801.2, HOMER1, BISPR, NOL4L, ACAD9, RIMOC1, CCDC77, ENSG00000277460, AC010333.3, AP4M1, FGGY, CAPS2, CNOT10, ENSG00000280435, ENSG00000279025, ZSCAN26, PPIL3, JAK1, NREP, TCF7L1,
ENSG00000214289, MACROD1, AKIRIN1, GOLGA7B, DRG1, ACOT7, PLA2G4B, CALY, AC027801.1, CHRM1-AS1, NR1H3, SLC25A13, SYNE2, ADRB1, HDAC1, MED30, SCD5, UTS2B, AL157414.1, SEC22C, RALGAPA1, ENSG00000254333, TENM3, USF2, TXNDC11,
ENSG00000234832, EVL, NDUFS2, TSFM, SPTSSA, ENSG00000223396, ENSG00000280414, TOX4, ENSG00000260148, ENSG00000256969, ZNF783, NDRG4, AL365295.1, TNK2, PMFBP1, IGHMBP2, DNPH1, PTPN9, SKIL, VANGL2, TRIP11, EFEMP2, ENSG00000274322, MIR203A, LOC124902108,
ZNF346, ATXN7L2, PLXNB3, PIM2, AL355974.1, STEAP4, SNX7, NAGK, SUCLG2-DT, VPS13B, KCNK2, NRIP3-DT, S100A16, RNF141, AC007029.1, IFT80, WWP1-AS1, SLC7A8, AL358933.1, MINAR1, PPHLN1, CTHRC1, SLC35D4, SFMBT1, DOCK5,
LETM2, ATP1A1, HECW1, PIGK, PSMC4, BIRC7, IRF7, MAPKBP1, CNN3, UIMC1, TSN, DNAJC9-AS1, FAM107A, LNCATV, AC026780.1, NOTCH1, FOXD3-AS1, C11orf68, CCDC7, DR1, GLOD4, HBP1, NACA4P, ENSG00000257847, CDK6,
STAR, ENSG00000258655, ENSG00000259409, DUSP10, ATAD2, TIGD2, SCRIB, RPL27A, GFM1, PRIMA1, ANKRD65, ENSG00000242136, LAMTOR5, EIF4E1B, EZH2, CHST10, PXDNL, ENSG00000280426, ENSG00000260282, MIR4674, AC211433.2, HTR7P1, AL162171.1, BCAS1, AC100793.2,
AC126696.1, PRKAG2-AS2, LOC107985535, CLN6, WDR81, CCDC12, ENSG00000276958, TPRKB, EHD3, JOSD1, ENSG00000250385, SEMA4B, OTX1, HOATZ, SREK1, PPP4C, IL11, ANKRD33B, INTS13, ARMH4, ARHGAP42, AC022007.1, TET3, BTN3A3, ANGPTL4,
KCTD3, MNX1, AC095057.2, TTLL7, CYP51A1, COMMD1, THOC2, WIPI1, CTDSP2, ENSG00000260249, CEBPB-AS1, CECR3, ZPLD2P, ENSG00000267280, LOC100289230, CGN, DNAJC5B, CDK9, IST1, ITM2A, SATB1, SLC35C1, AC027277.2, TFPI2, LOC100507250,
UPK1A, LHPP, AC078850.2, ENSG00000273299, MIR22HG, SYBU, ENSG00000183586, OTX2-AS1, DTHD1, SCN8A, ASPSCR1, ENSG00000215878, MAPK8, ARID1A, NPEPPS, SMDT1, COPS4, COL22A1, METAP1D, BCAR1, LOC101927495, LOC124900217, ZNG1E, SLC26A5, CILK1

Factor: CTBP2 (C-terminal binding protein 2)
